Organism: Gallus gallus
Source: Gene Ontology annotations
Aspect: molecular function
Evidence codes: IBA biological aspect of ancestor; IEA electronic annotation

Genes annotated directly (1):
- GPR143 (G protein-coupled receptor 143): enables, IEA; IBA

GO term: L-DOPA binding
Binding to L-DOPA, the modified amino acid (2S)-2-amino-3-(3,4-dihydroxyphenyl)propanoic acid.
Identifier: GO:0072544
Parent terms: is a amino acid binding; is a carboxylic acid binding; is a modified amino acid binding
